GO term: T cell migration
Species: Bos taurus
Database: Gene Ontology annotations
Description: The movement of a T cell within or between different tissues and organs of the body.
Identifier: GO:0072678
Synonyms: T lymphocyte migration; T-cell migration; T-lymphocyte migration
Parent terms: is a lymphocyte migration
Child terms with annotated genes: T cell chemotaxis (7); thymocyte migration (2); T cell extravasation (3)
Aspect: biological process
Evidence codes: IEA electronic annotation; ISS sequence or structural similarity

Genes annotated directly (6):
- CCL20 (C-C motif chemokine ligand 20): involved in, IEA; ISS
- GNAI1 (G protein subunit alpha i1): involved in, IEA
- GPR15 (G protein-coupled receptor 15): involved in, IEA
- GPR15LG (G protein-coupled receptor 15 ligand): involved in, IEA
- MSN (moesin): involved in, ISS; IEA
- S1PR1 (sphingosine-1-phosphate receptor 1): involved in, ISS; IEA

Further genes annotated to more specific terms (11):
- CCL26 (C-C motif chemokine ligand 26)
- CCL3 (chemokine (C-C motif) ligand 3)
- CCR6 (C-C motif chemokine receptor 6)
- CD99 (CD99 molecule)
- CXCL10 (C-X-C motif chemokine ligand 10)
- CXCL11 (C-X-C motif chemokine ligand 11)
- CXCL16 (C-X-C motif chemokine ligand 16)
- F11R (F11 receptor)
- GPR183 (G protein-coupled receptor 183)
- ITGAL (integrin subunit alpha L)
- SLC12A2 (solute carrier family 12 member 2)
